# intramolecular phosphotransferase activity

Organism: Mus musculus
Source: Gene Ontology annotations
Aspect: molecular function
Evidence codes: IDA direct assay; IEA electronic annotation

Catalysis of the transfer of a phosphate group from one position to another within a single molecule.

Genes annotated directly: enables, IEA (7):
- Bpgm (2,3-bisphosphoglycerate mutase)
- Pgam1 (phosphoglycerate mutase 1)
- Pgam2 (phosphoglycerate mutase 2)
- Pgm1 (phosphoglucomutase 1)
- Pgm2 (phosphoglucomutase 2)
- Pgm2l1 (phosphoglucomutase 2-like 1)
- Pgm3 (phosphoglucomutase 3)

Shown not to apply (1):
- Pgm5 (phosphoglucomutase 5): enables, IDA PMID:8631316

Further genes annotated to more specific terms (2):
- Pmm2 (phosphomannomutase 2)
- Pmm1 (phosphomannomutase 1)

Identifier: GO:0016868
Synonyms: intramolecular transferase activity, phosphotransferases; phosphomutase activity; phosphotransferase activity, with regeneration of donors, apparently catalyzing intramolecular transfers
Parent terms: is a intramolecular transferase activity
Child terms with annotated genes: bisphosphoglycerate mutase activity (3); phosphoacetylglucosamine mutase activity (1); phosphoglucomutase activity (3); phosphomannomutase activity (2); phosphoglycerate mutase activity (3); phosphopentomutase activity (1)
